# autophagosome maturation

Organism: Saccharomyces cerevisiae S288C
Source: Gene Ontology annotations
Aspect: biological process
Evidence codes: IBA biological aspect of ancestor; IDA direct assay; IMP mutant phenotype; NAS non-traceable author statement

Removal of PI3P and Atg8/LC3 after the closure of the phagophore and before the fusion with the endosome/lysosome (e.g. mammals and insects) or vacuole (yeast), and that very likely destabilizes other Atg proteins and thus enables their efficient dissociation and recycling.

Genes annotated directly (4):
- CCZ1 (Ccz1p): involved in, IDA PMID:12208507; NAS PMID:12364329
- MON1 (guanine nucleotide exchange factor MON1): involved in, NAS PMID:12364329
- VAM3 (SNAP receptor VAM3): involved in, IMP PMID:9202390
- VPS4 (AAA family ATPase VPS4): involved in, IMP PMID:9211789

Genes annotated directly: involved in, IBA (5):
- CDC48 (AAA family ATPase CDC48)
- ATG12 (Atg12p)
- ATG8 (ubiquitin-like protein ATG8)
- VPS3 (CORVET complex subunit VPS3)
- VAM6 (Vam6p)

Complexes and other annotated entities (2):
- MON1-CCZ1 guanyl-nucleotide exchange factor complex: involved in, NAS PMID:12364329
- VPS4 complex: involved in, IMP PMID:9211789

Identifier: GO:0097352
Synonyms: autophagic vacuole fusion; autophagic vacuole maturation
Parent terms: is a protein-containing complex disassembly; part of macroautophagy
